Organism: Bos taurus
Source: Gene Ontology annotations
Aspect: molecular function
Evidence codes: IBA biological aspect of ancestor; IEA electronic annotation

Genes annotated directly (5):
- CNOT7 (CCR4-NOT transcription complex subunit 7): enables, IEA
- PIWIL1 (piwi like RNA-mediated gene silencing 1): enables, IBA; IEA
- PIWIL2 (piwi like RNA-mediated gene silencing 2): enables, IEA
- PIWIL3 (piwi like RNA-mediated gene silencing 3): enables, IBA
- PIWIL4 (piwi like RNA-mediated gene silencing 4): enables, IEA

GO term: piRNA binding
Binding to a piRNA, a Piwi-associated RNA, a 24- to 30-nucleotide RNA derived from repeat or complex DNA sequence elements and processed by a Dicer-independent mechanism.
Identifier: GO:0034584
Synonyms: Piwi-associated RNA binding
Parent terms: is a regulatory RNA binding
